# RNF141

Organism: Homo sapiens
Source: miEAA, NPInter precursor

microRNAs (5):
- hsa-mir-122
- hsa-mir-29c
- hsa-mir-320a
- hsa-mir-421
- hsa-mir-98
